Structure: xiphisternum
Species: Mus musculus
Database: Alliance of Genome Resources curated wild-type expression
Identifier: EMAPA:18725
Parent terms: part of sternum
Aspect: anatomical structure

Genes expressed here (9):
- Col2a1 (collagen, type II, alpha 1): (TS24, RNA in situ) PMID:10473125
- Cux1 (cut-like homeobox 1): (TS28, western) PMID:1363085
- Enpp2 (ectonucleotide pyrophosphatase/phosphodiesterase 2): (TS24, RNA in situ) PMID:10473125
- Fgfr2 (fibroblast growth factor receptor 2): (TS26, RNA in situ) PMID:11274405
- Matn4 (matrilin 4): (TS27, immunohistochemistry) PMID:11279097
- P4ha1 (procollagen-proline, 2-oxoglutarate 4-dioxygenase (proline 4-hydroxylase), alpha 1 polypeptide): (TS28, RT-PCR) PMID:41999892
- P4ha2 (procollagen-proline, 2-oxoglutarate 4-dioxygenase (proline 4-hydroxylase), alpha II polypeptide): (TS28, RT-PCR) PMID:41999892
- P4ha3 (procollagen-proline, 2-oxoglutarate 4-dioxygenase (proline 4-hydroxylase), alpha polypeptide III): (TS28, RT-PCR) PMID:41999892
- Papss2 (3'-phosphoadenosine 5'-phosphosulfate synthase 2): (TS24, RNA in situ) PMID:17436279
